# cardiac atrium morphogenesis

Organism: Canis lupus familiaris
Source: Gene Ontology annotations
Aspect: biological process
Evidence codes: IEA electronic annotation

The process in which the cardiac atrium is generated and organized. A cardiac atrium receives blood from a vein and pumps it to a cardiac ventricle.

Genes annotated directly (3):
- NOTCH1 (notch receptor 1): involved in, IEA
- DLL4 (delta like canonical Notch ligand 4): involved in, IEA
- ENG (endoglin): involved in, IEA

Further genes annotated to more specific terms (15):
ACVR1 BMP10 BMPR2 GATA4 HEY2 ISL1 MESP1 NOG NOTCH2 PROX1 SHOX2 SOX4 TBX20 TGFB2 ZFPM1

Identifier: GO:0003209
Parent terms: is a cardiac chamber morphogenesis; part of cardiac atrium development
Child terms with annotated genes: cardiac atrium formation (1); cardiac right atrium morphogenesis (2); atrial cardiac muscle tissue morphogenesis (4); atrial septum morphogenesis (10)
